Organism: Mus musculus
Source: Mouse Genome Informatics, Mammalian Phenotype annotations of single-gene genotypes

Genes whose perturbation gives this phenotype (11):
- Per2 (period circadian clock 2): Per2<tm1Brd>/Per2<tm1Brd> PMID:12084940
- Slc6a4 (solute carrier family 6 (neurotransmitter transporter, serotonin), member 4): Slc6a4<tm1Kpl>/Slc6a4<tm1Kpl> PMID:9636213; Slc6a4<tm1Kpl>/Slc6a4<+> PMID:9636213
- Rps6ka5 (ribosomal protein S6 kinase A5): Rps6ka5<tm1Jsca>/Rps6ka5<tm1Jsca> PMID:16339038
- Atp1a3 (ATPase, Na+/K+ transporting, alpha 3 polypeptide): Atp1a3<Myk>/Atp1a3<+> PMID:22025725
- Homer2 (homer scaffolding protein 2): Homer2<tm1Mhd>/Homer2<tm1Mhd> PMID:15294147
- Chrna4 (cholinergic receptor, nicotinic, alpha polypeptide 4): Chrna4<tm2Lst>/Chrna4<tm2Lst> PMID:15528443
- Homer1 (homer scaffolding protein 1): Homer1<tm1Mhd>/Homer1<tm1Mhd> PMID:15294147
- Prlhr (prolactin releasing hormone receptor): Prlhr<tm1Map>/Prlhr<tm1Map> PMID:16299503
- Oprm1 (opioid receptor, mu 1): Oprm1<tm1Uhl>/Oprm1<+> PMID:11377918
- Gpr139 (G protein-coupled receptor 139): Gpr139<tm1.1(KOMP)Vlcg>/Gpr139<tm1.1(KOMP)Vlcg> PMID:31416932
- hipr: hipr/hipr PMID:22948668

Phenotype: enhanced conditioned place preference behavior
increase in the ability of an animal to learn and remember an association between a putative rewarding internal state produced by a xenobiotic or drug with a neutral, unchanging environment
Identifier: MP:0009713
Synonyms: enhanced conditioned place preference behaviour; increased conditioned place preference behavior
Parent terms: is a abnormal conditioned place preference behavior; is a enhanced conditioning behavior
